3-demethylubiquinone 3-O-methyltransferase activity
Homo sapiens, Gene Ontology annotations

Catalysis of the reaction: a 3-demethylubiquinone + S-adenosyl-L-methionine = a ubiquinone + S-adenosyl-L-homocysteine.

Identifier: GO:0120537
Parent terms: is a O-methyltransferase activity; is a S-adenosylmethionine-dependent methyltransferase activity
Aspect: molecular function
Evidence codes: IDA direct assay; IEA electronic annotation

Genes annotated directly (1):
- COQ3 (coenzyme Q3, methyltransferase): enables, IDA (part of ubiquinone biosynthetic process) PMID:38425362; IEA
